Organism: Drosophila melanogaster
Source: FlyEnrichr library GO Biological Process GeneRIF Predicted zscore
Set type: genes predicted for the term from their co-expression with genes already linked to it

Genes (100):
ssp2, PDZ-GEF, Sec16, Scm, fs(1)h, CycA, mus101, skd, mask, Nost, Cenp-C, ago, asp, Ranbp21, Gug, brat, Taf4, zld, hop, woc, srl, Ptp69D, osa, da, Ptp4E,
chn, BicD, Capr, S, lola, rt, mbt, Chd1, Jarid2, slpr, Girdin, retn, Tl, Atg17, chif, mnb, CTCF, raptor, kis, Top1, Sirt1, Blm, east, Brca2, Acf,
bin3, Drep2, Set8, Nup358, tral, Fs(2)Ket, ovo, rno, stx, wisp, yem, gwl, mahe, Mi-2, H, nej, psq, Nup153, CycE, pcs, smg, wde, hang, lin, rictor,
ADD1, fs(1)N, Pcl, E23, Cp190, Ubr3, nito, Sfmbt, chm, Duox, Tlk, DCP2, dx, Mgtor, elg1, E(bx), Hsf, enok, jing, Kdm5, dom, Polr2A, dco, msl-1, otu

Set: regulation of gene expression, epigenetic (GO:0040029)
